Organism: Homo sapiens
Source: miEAA, miRTarBase mature

microRNAs (6):
- hsa-miR-155-5p
- hsa-miR-200c-3p
- hsa-miR-24-3p
- hsa-miR-335-3p
- hsa-miR-335-5p
- hsa-miR-543

microRNA set: NOS3
